EN1 (engrailed homeobox 1)
Homo sapiens, ChEA3 tissue library, circulatory

Content: genes co-expressed with the factor in samples of this tissue

Co-expressed genes (300):
SH2D4A, IGFBP6, ANXA10, CYP11A1, AADAC, B4GALT4, TNFRSF8, CRABP2, ISLR, PSG5, ANKRD13A, FGF2, AL590763.16, CCDC196, CLEC11A, SFRP4, TPBG, IL33, CORO2B, MSX2, ADORA2BP1, ECM1, GCNT1P5, THY1, BDKRB1,
MAP6, GSC, AC010091.1, LGALS3BP, PTGES, GYS1, LIMA1, DIRC1, HGD, NGF, CD200, MACROH2A2, SUPT20HL1, TIMM8AP1, NPR3, COL1A2, RTL9, CMKLR2, EPDR1, CREB3L1, SERPING1, TUSC3, GFPT2, SSX2IP, ASB1,
LARP6, WT1, HSPB6, BAIAP2L2, INHA, NDFIP2, TIMP1, PSMA6P3, GATA4, C11orf24, MXRA7, MFAP5, ZNF444P1, PAPPA2, MEIS3, BAG2, LOX, SLC1A1, DIPK1A, ARHGAP20, PRG4, SNX24, GALNT12, ANXA5, C22orf46P,
RRAS2, C12orf75, LOXL1, AC098614.2, C1QTNF1, AC226119.4, PTHLH, COL6A2, STS, PGRMC1, TSKS, FKBP9, CALU, RTL3, RAD23B, POPDC3, APPL2, ZKSCAN8P1, LURAP1L, MEDAG, DRD2, LRRC17, RDH10, SYNC, ACOX2,
CD248, RIN1, RP11-611L7.2, COPZ2, SUPT20HL2, CLMP, COL6A1, FNDC10, MXRA8, FCRLA, RECK, PKDCC, RP11-404P21.8, RAB23, CCDC89, S100A7, HDDC2, CPXM2, FOXA2, CCDC136, PCOLCE, CA12, DNAI3, TTC8, PTGIS,
TIMP3, RP11-13A1.2, AC004231.7, SLC25A43, VASN, JKAMP, XG, RNLS, SPATA31A5, C20orf141, PRRX1, BACE1, AGA, UST, NEK7, KDELR3, GLYATL2, RP11-301M17.1, RPS23P3, ZNF603P, HEPH, ZP1, SFRP1, ATP6AP2, SLC4A4,
TGFBI, KCNK2, IL1RAPL2, SPRED2, SNAI2, SSC5D, PCDHGA12, RFX8, TRGV7, RBM46, MUC13, CFAP300, NPTN, TMEM198, BCL2L2, ARNT2, ITGBL1, MAP1A, COL1A1, CERCAM, PARP3, SMIM3, FST, CYMP, C11orf87,
EFEMP2, SLC39A6, GRAMD2B, OSMR, FAM180A, ADH5, DPP4, AFP, CBR1, PPM1AP1, TRGV8, KCNIP3, HGF, PTPRQ, LAMC1, MAGEE1, WNT2, SYN1, HAS2, CXCL6, ASPH, DOK5, SGCE, PID1, DNAJC1,
SOAT2, PCDHGC3, GIP, HOXC5, STATH, LPAR1, HFE, ADH1C, TMEM200B, AC007389.1, RP11-266K4.1, UAP1, C10orf90, CYB5R2, PAPSS2, PTX3, RAP2CP1, KCTD8, ITM2C, CYGB, OR2W3, ARL1, RP11-29H23.5, SLC22A23, DRAM1,
NFIX, MBOAT2, GPR176, MT3, TBX15, TEAD3, BMERB1, BNIP3, SLC13A3, PPDPF, RP11-411G2.1, B3GNT9, BST1, BDNF, WNK4, MOXD1, IL17RA, EMP3, HOXC4, ELOVL3, MAGEF1, RP11-8H2.1, HHIPL2, OR51AB1P, AC016577.1,
HPD, BMI1, GPC1, SERPINI1, VTI1B, OPN1SW, TAFA5, ABI3BP, MRGPRF, SMIM10L2B, MTCO2P16, LDHA, MAP9, DEPDC7, STBD1, PIGK, GRIN2D, SOWAHC, MFF, PAPPA, ENO2, CACNG7, SHOX2, FAM218A, SLIT3,
JRKL, VSIR, TRIM61, SYDE1, FAM3C, SPATA31C2, ZHX3, CHPF, URI1, AKT2, IFT57, KRT27, RP11-118B18.3, EPS8L2, PRR16, ALDH1L2, ADAMTS2, SH3KBP1, SGPP1, FCRLB, SLC35B3, ADGRF4, PRSS30P, RARG, GMNC
